OR5A2 (Homo sapiens): relations recorded in curated interaction databases

OR5A2 interacts with H2BC20P (IntAct/BioGRID) [PMID 30021884]; HNRNPC (IntAct/BioGRID) [PMID 30021884]; RALY (IntAct/BioGRID) [PMID 30021884].